Organism: Homo sapiens
Source: miEAA, GO Annotations indirect mature

microRNAs (2):
hsa-miR-324-3p, hsa-miR-93-5p

microRNA set: negative regulation of natural killer cell cytokine production (GO:0002728)
